Organism: Mus musculus
Source: Mouse Genome Informatics, Mammalian Phenotype annotations of single-gene genotypes

Genes whose perturbation gives this phenotype (4):
- Folr1 (folate receptor alpha): Folr1<tm1Fnn>/Folr1<tm1Fnn> PMID:10508523
- Meis2 (Meis homeobox 2): Meis2<tm1.2Zkoz>/Meis2<tm1.2Zkoz> PMID:26545946
- Neurog1 (neurogenin 1): Neurog1<tm1And>/Neurog1<tm1And> PMID:9539122
- pal: pal/pal PMID:21305688

Phenotype: absent trigeminal ganglion
absence of the group of sensory neuron cell bodies associated with the trigeminal nerve (fifth cranial nerve)
Identifier: MP:0013183
Synonyms: absent cranial ganglion V; absent Gasserian ganglion; absent semi-lunar ganglion; absent semilunar ganglion; absent trigeminal ganglia; absent trigeminal ganglion of trigeminal (V) nerve
Parent terms: is a abnormal trigeminal ganglion morphology
